abnormal sympathetic neuron morphology
Mus musculus, Mouse Genome Informatics, Mammalian Phenotype annotations of single-gene genotypes

any structural anomaly of any of the neurons of the part of the autonomic nervous system that innervates smooth muscle, cardiac muscle and glands and mediates the body's response to stressful situations

Identifier: MP:0001025
Parent terms: is a abnormal sensory neuron morphology; is a abnormal sympathetic system morphology
Child terms with annotated genes: abnormal sympathetic neuron innervation pattern (2)

Genes whose perturbation gives this phenotype (9):
- Artn (artemin): Artn<tm1Jmi>/Artn<tm1Jmi> PMID:12160745
- Bax (BCL2-associated X protein): Bax<tm1Sjk>/Bax<tm1Sjk> PMID:8816704; Bax<tm1Sjk>/Bax<+> PMID:8816704
- Bcl2 (B cell leukemia/lymphoma 2): Bcl2<tm1Mpin>/Bcl2<tm1Mpin> PMID:8755480
- Bcl2l11 (BCL2 like 11): Bcl2l11<tm1.1Ast>/Bcl2l11<tm1.1Ast> PMID:17535852
- Casp2 (caspase 2): Casp2<tm1Yuan>/Casp2<tm1Yuan> PMID:9573047
- Egr3 (early growth response 3): Egr3<tm1Jmi>/Egr3<tm1Jmi> PMID:23467373
- Gfra3 (glial cell line derived neurotrophic factor family receptor alpha 3): Gfra3<tm1Jmi>/Gfra3<tm1Jmi> PMID:12160745
- Ret (ret proto-oncogene): Ret<tm1Jmi>/Ret<tm1Jmi> PMID:11641220
- Sox10 (SRY (sex determining region Y)-box 10): Sox10<tm6(Sox100B)Weg>/Sox10<tm6(Sox100B)Weg> PMID:20144603

Further genes annotated to more specific terms (1):
Ffar3
